Set: Mesothelial Cell Of Visceral pleura - Respiratory System
Species: Homo sapiens
Database: Enrichr library HuBMAP ASCTplusB augmented 2022
Set type: marker genes of a cell type
Resource: https://hubmapconsortium.github.io/ccf-asct-reporter/

Genes (102):
MYRF, TSPAN1, TNNC1, SULT1A2, FOLR1, GRAMD2A, DUOX1, PRR15L, PON3, AGR3, SFTPD, SCNN1A, SCEL, EFNA1, FGF9, SLC6A14, PEBP4, TMEM125, GPRC5A, EVPLL, C1orf116, MISP, CRB3, AGER, PDZK1IP1,
WT1, ZMYND15, RUNX1T1, CAPN8, GPRIN2, SLPI, AC007325.2, CYP4F12, ELF3, SULT2B1, LIMCH1, S100A14, ALS2CL, ITGB6, STEAP4, SERPINF2, MAB21L4, CYP4B1, TJP3, SLC44A4, DMBT1, DUOXA1, SFTA2, MMP28, LGI3,
NPNT, CTSE, ENTREP1, MSLN, TMC5, KIT, TMEM139, SLC16A5, PLA2G4F, C3, PGC, SLC34A2, AQP4, UPK3B, GOLT1A, CTSH, SLC22A31, MUC1, GPRC5C, HYAL1, RORC, KRT4, SFTPB, ST6GALNAC1, GGTLC1,
ALOX15B, ANXA8, GRB7, VWA2, SACK1E, TMC4, PRSS8, CXCL17, SCNN1B, SCGB3A2, MST1R, C4BPA, SDR16C5, SLC26A9, AQP5, SYT8, LLGL2, GKN2, CEACAM6, FAM174B, SUSD2, SCNN1G, NAPSA, COL4A4, FXYD3,
RAP1GAP, COL4A3
